# positive regulation of Ras protein signal transduction (GO:0046579)

Organism: Caenorhabditis elegans
Source: WormEnrichr library GO Biological Process AutoRIF
Set type: genes linked to the term through PubMed papers that mention both

Genes (18):
ark-1 cdf-1 egl-15 lag-2 let-23 let-60 lin-1 lrr-1 mes-4 mpk-1 pgl-1 puf-3 puf-5 rog-1 sem-5 sli-1 sos-1 zfp-1
